Organism: Danio rerio
Source: FishEnrichr library GO Biological Process GeneRIF
Set type: genes linked to the term through PubMed papers that mention both

Genes (13):
- 192346
- adgrg6 (adhesion G protein-coupled receptor G6)
- b3gat3 (beta-1,3-glucuronyltransferase 3 (glucuronosyltransferase I))
- dpt (dermatopontin)
- dre-mir-143-1 (microRNA 143-1)
- ext2 (exostosin glycosyltransferase 2)
- extl3 (exostosin like glycosyltransferase 3)
- hmmr (hyaluronan mediated motility receptor)
- igf2bp1 (insulin like growth factor 2 mRNA binding protein 1)
- nppa (natriuretic peptide A)
- nppb (natriuretic peptide B)
- uxs1 (UDP-glucuronate decarboxylase 1)
- vwa2 (von Willebrand factor A domain containing 2)

Gene list: chondroitin sulfate proteoglycan biosynthetic process (GO:0050650)
